# RPL7L1

Organism: Homo sapiens
Source: Enrichr library huMAP
Set type: proteins that physically interact with the named protein or belong to its complex
Resource: http://proteincomplexes.org/

Genes (20):
ZNF771 NOP53 RPF2 DDX27 DHX30 DDX24 DKC1 TENT4B MYBBP1A NOP16 PES1 RPS5 DDX21 REXO4 LYAR GNL3 RRS1 GZF1 IMP4 IMP3
